skeletal muscle tissue regeneration
Sus scrofa, Gene Ontology annotations

The regrowth of skeletal muscle tissue to repair injured or damaged muscle fibers in the postnatal stage.

Identifier: GO:0043403
Parent terms: is a tissue regeneration
Child terms with annotated genes: skeletal muscle satellite cell maintenance involved in skeletal muscle regeneration (1); myoblast migration involved in skeletal muscle regeneration (3); myotube differentiation involved in skeletal muscle regeneration (4)
Aspect: biological process
Evidence codes: IEA electronic annotation

Genes annotated directly: involved in, IEA (5):
- MSTN (myostatin)
- MYMX (myomixer, myoblast fusion factor)
- MYOD1 (myogenic differentiation 1)
- CFLAR (CASP8 and FADD like apoptosis regulator)
- HDGFL2 (HDGF like 2)

Further genes annotated to more specific terms (6):
CD81, PTGFRN, AKIRIN1, CD9, SELENON, ANXA1
